GO term: D3 dopamine receptor binding
Species: Macaca mulatta
Database: Gene Ontology annotations
Description: Binding to a D3 dopamine receptor.
Identifier: GO:0031750
Parent terms: is a dopamine receptor binding
Aspect: molecular function
Evidence codes: IEA electronic annotation

Genes annotated directly (1):
- PALM (paralemmin): enables, IEA
